# Ketone Body Metabolism

Organism: Mus musculus
Source: PathWhiz, Enrichment Map gene sets
Note: members projected from human orthologs

Genes (4):
- Acat1 (acetyl-Coenzyme A acetyltransferase 1)
- Bdh1 (3-hydroxybutyrate dehydrogenase, type 1)
- Oxct1 (3-oxoacid CoA transferase 1)
- Hmgcl (3-hydroxy-3-methylglutaryl-Coenzyme A lyase)

Identifier: PW000028
